Organism: Rattus norvegicus
Source: Gene Ontology annotations
Aspect: molecular function
Evidence codes: IBA biological aspect of ancestor

Genes annotated directly (1):
- Taar4: enables, IBA

GO term: 2-phenylethylamine receptor activity
Combining with the biogenic amine 2-phenylethylamine to initiate a change in cell activity.
Identifier: GO:1990080
Synonyms: beta-phenylethylamine receptor activity
Parent terms: is a G protein-coupled amine receptor activity
